microRNA set: biotin import across plasma membrane (GO:1905135)
Species: Homo sapiens
Database: miEAA, GO Annotations indirect mature

microRNAs (138):
hsa-let-7a-5p, hsa-let-7b-5p, hsa-let-7c-5p, hsa-let-7d-5p, hsa-let-7e-5p, hsa-let-7f-5p, hsa-let-7g-5p, hsa-let-7i-5p, hsa-miR-1224-3p, hsa-miR-1233-5p, hsa-miR-1234-3p, hsa-miR-1249-5p, hsa-miR-1252-3p, hsa-miR-1260a, hsa-miR-1260b, hsa-miR-1273h-5p, hsa-miR-1294, hsa-miR-1321, hsa-miR-139-3p, hsa-miR-149-3p, hsa-miR-1827, hsa-miR-185-3p, hsa-miR-1910-3p, hsa-miR-199a-5p, hsa-miR-19a-3p,
hsa-miR-19b-3p, hsa-miR-24-3p, hsa-miR-2467-3p, hsa-miR-27b-3p, hsa-miR-30b-3p, hsa-miR-30d-5p, hsa-miR-3138, hsa-miR-3148, hsa-miR-3151-5p, hsa-miR-3184-5p, hsa-miR-335-5p, hsa-miR-340-3p, hsa-miR-3529-5p, hsa-miR-3612, hsa-miR-3614-5p, hsa-miR-3662, hsa-miR-3664-3p, hsa-miR-3689a-3p, hsa-miR-3689b-3p, hsa-miR-3689c, hsa-miR-3689d, hsa-miR-377-5p, hsa-miR-379-5p, hsa-miR-3927-3p, hsa-miR-3929,
hsa-miR-3937, hsa-miR-423-5p, hsa-miR-424-3p, hsa-miR-4257, hsa-miR-4271, hsa-miR-4283, hsa-miR-4327, hsa-miR-4433a-3p, hsa-miR-4458, hsa-miR-4478, hsa-miR-4489, hsa-miR-4492, hsa-miR-4498, hsa-miR-4500, hsa-miR-4505, hsa-miR-4510, hsa-miR-4524a-3p, hsa-miR-4524b-3p, hsa-miR-4537, hsa-miR-455-3p, hsa-miR-4684-5p, hsa-miR-4695-5p, hsa-miR-4711-5p, hsa-miR-4712-3p, hsa-miR-4725-3p,
hsa-miR-4728-5p, hsa-miR-4739, hsa-miR-4747-5p, hsa-miR-4756-5p, hsa-miR-4768-3p, hsa-miR-4779, hsa-miR-4802-5p, hsa-miR-485-5p, hsa-miR-5001-5p, hsa-miR-5004-5p, hsa-miR-510-5p, hsa-miR-512-5p, hsa-miR-5196-5p, hsa-miR-548c-3p, hsa-miR-5690, hsa-miR-577, hsa-miR-5787, hsa-miR-6085, hsa-miR-6086, hsa-miR-6124, hsa-miR-6127, hsa-miR-6129, hsa-miR-6130, hsa-miR-6133, hsa-miR-6134,
hsa-miR-636, hsa-miR-6499-3p, hsa-miR-650, hsa-miR-6500-3p, hsa-miR-6511a-5p, hsa-miR-6515-3p, hsa-miR-6515-5p, hsa-miR-6516-5p, hsa-miR-665, hsa-miR-6771-3p, hsa-miR-6778-5p, hsa-miR-6779-5p, hsa-miR-6780a-5p, hsa-miR-6780b-5p, hsa-miR-6783-5p, hsa-miR-6785-5p, hsa-miR-6797-5p, hsa-miR-6799-5p, hsa-miR-6813-5p, hsa-miR-6827-3p, hsa-miR-6831-5p, hsa-miR-6840-3p, hsa-miR-6851-5p, hsa-miR-6872-5p, hsa-miR-6883-5p,
hsa-miR-6884-5p, hsa-miR-6894-5p, hsa-miR-7106-5p, hsa-miR-7107-5p, hsa-miR-7154-3p, hsa-miR-7160-5p, hsa-miR-7162-3p, hsa-miR-762, hsa-miR-7854-3p, hsa-miR-7977, hsa-miR-877-3p, hsa-miR-92a-2-5p, hsa-miR-98-5p
